Organism: Mus musculus
Source: Gene Ontology annotations
Aspect: molecular function
Evidence codes: IBA biological aspect of ancestor; IDA direct assay; IEA electronic annotation; ISO sequence orthology; ISS sequence or structural similarity

Genes annotated directly (8):
- Nceh1: enables, IDA (occurs in brain) PMID:15840715; IBA
- Aadac (arylacetamide deacetylase): enables, IDA PMID:19654421; IBA; IEA; ISO
- Rbbp9: enables, ISS; IEA; ISO
- Lipe (lipase E, hormone sensitive type): enables, IDA PMID:16818490
- Cela2a (chymotrypsin-like elastase family, member 2A): enables, ISO
- Ache (acetylcholinesterase): enables, IEA; ISO
- Pla2g6 (phospholipase A2, group VI): enables, IDA PMID:16818490
- Bphl: enables, ISS; IBA; IEA; ISO

Further genes annotated to more specific terms (215):
1810009J06Rik, Ace, Acr, Adam17, Apeh, C1ra, C1rb, C1rl, C1s1, C1s2, C2, Cela1, Cela3a, Cela3b, Cfb, Cfd, Cfi, Clpp, Cma1, Cma2, Corin, Cpvl, Ctrb1, Ctrc, Ctrl,
Ctsa, Ctsc, Ctsg, Ctsh, Dag1, Dpp10, Dpp4, Dpp6, Dpp7, Dpp8, Dpp9, Egfbp2, Elane, Endou, F10, F11, F12, F2, F3, F7, F9, Fam111a, Fap, Furin, Gm2663,
Gm61961, Gzma, Gzmb, Gzmc, Gzmd, Gzme, Gzmf, Gzmg, Gzmk, Gzmm, Gzmn, Habp2, Hgfac, Hp, Hpn, Htra1, Htra2, Htra3, Htra4, Immp1l, Immp2l, Klk1, Klk10, Klk11, Klk12,
Klk13, Klk14, Klk15, Klk1b1, Klk1b11, Klk1b16, Klk1b21, Klk1b22, Klk1b24, Klk1b26, Klk1b27, Klk1b3, Klk1b4, Klk1b5, Klk1b8, Klk1b9, Klk4, Klk5, Klk6, Klk7, Klk8, Klk9, Klkb1, Lonp1, Lonp2,
Ltf, Masp1, Masp2, Mbtps1, Mcpt1, Mcpt2, Mcpt4, Mcpt8, Mcpt9, Mcptl, Mmp2, Mmp8, Mmp9, Ovch2, Parl, Pcsk1, Pcsk2, Pcsk4, Pcsk5, Pcsk6, Pcsk7, Pcsk9, Plat, Plau, Plg,
Prcp, Prep, Prepl, Proc, Proz, Prrg1, Prrg2, Prrg3, Prrg4, Prss12, Prss16, Prss1l, Prss2, Prss21, Prss22, Prss23, Prss27, Prss28, Prss29, Prss3, Prss30, Prss32, Prss33, Prss34, Prss35,
Prss36, Prss38, Prss39, Prss3b, Prss3l, Prss40, Prss41, Prss42, Prss43, Prss44, Prss45, Prss46, Prss47, Prss48, Prss50, Prss51, Prss52, Prss53, Prss54, Prss55, Prss56, Prss57, Prss58, Prss59, Prss8,
Prtn3, Rbp3, Reln, Rhbdd1, Rhbdd2, Rhbdd3, Rhbdl1, Rhbdl2, Rhbdl3, Scpep1, Sec11a, Sec11c, St14, Tmprss11a, Tmprss11b, Tmprss11c, Tmprss11d, Tmprss11e, Tmprss11f, Tmprss11g, Tmprss12, Tmprss13, Tmprss15, Tmprss2, Tmprss3,
Tmprss4, Tmprss5, Tmprss6, Tmprss7, Tmprss9, Tpp1, Tpp2, Tpsab1, Tpsb2, Tpsg1, Try10, Try4, Try5, Tysnd1, Ubac2

GO term: serine hydrolase activity
Catalysis of the hydrolysis of a substrate by a catalytic mechanism that involves a catalytic triad consisting of a serine nucleophile that is activated by a proton relay involving an acidic residue (e.g. aspartate or glutamate) and a basic residue (usually histidine).
Identifier: GO:0017171
Parent terms: is a hydrolase activity
Child terms with annotated genes: serine-type peptidase activity (216)
